Disease: Candidemia
Species: Homo sapiens
Database: DisGeNET, all sources
UMLS: C0877445
Class: Disease or Syndrome

Score 0.1 to 0.3 (1):
SPTBN5

Score below 0.1, mostly text-mined (39):
CD101, CLEC7A, IL10, PER2, CARD9, ACTB, CALCA, CD58, CEACAM4, HMX1, IL12B, CD82, MYD88, CEACAM6, NOS3, TLR1, TLR2, TLR4, UROD, ABCB6, VAV3, CXCL13, DBF4, PHB2, SUMF2,
GOLM1, FXYD4, ATG16L1, NAA35, DOK3, TIRAP, TAGAP, LCE4A, BTBD8, IRGM, MIR204, MIR211, KPLCE, PLA2G4B
